aec
Homo sapiens, Harmonizome dataset GeneRIF Biological Term Annotations

Set type: biological term
Association: gene-biological term associations from literature-supported statements describing functions of genes
Measurement: association by literature curation

Genes (8):
- TF (transferrin)
- APOE (apolipoprotein E)
- TP63 (tumor protein p63)
- SAMHD1 (SAM and HD domain containing deoxynucleoside triphosphate triphosphohydrolase 1)
- CKAP4 (cytoskeleton associated protein 4)
- MMP1 (matrix metallopeptidase 1)
- SATB2 (SATB homeobox 2)
- SPP1 (secreted phosphoprotein 1)
